Slow acetylator due to N-acetyltransferase enzyme variant
Homo sapiens, DisGeNET, all sources

UMLS: C1827377
Class: Disease or Syndrome

Score 0.1 to 0.3 (2):
- NAT2 (N-acetyltransferase 2)
- GSTM1 (glutathione S-transferase mu 1)

Score below 0.1, mostly text-mined (18):
NAT1, CYP2E1, GSTT1, CYP1B1, GSTP1, CYP1A2, NQO1, EMP1, G6PD, GSTM2, HLA-DRB1, MTHFR, SULT1A1, HPGDS, UGT1A1, RBM45, SLCO6A1, GSTK1
